Set: Phonophobia
Species: Homo sapiens
Database: Enrichr library DisGeNET
Set type: genes associated with a disease
Resource: https://www.disgenet.org

Genes (12):
BAZ1B, CLIP2, CREBBP, ELN, EP300, GTF2I, GTF2IRD1, LIMK1, MLXIPL, RFC2, SLC1A3, TBL2
